Organism: Homo sapiens
Source: Probes & Drugs

Targets (6):
- CTSG (cathepsin G): biochemical pActivity 7.98
- PRSS1 (serine protease 1): biochemical pActivity 10.0
- PRSS2 (serine protease 2): biochemical pActivity 10.0
- PRSS3 (serine protease 3): biochemical pActivity 10.0
- ST14 (ST14 transmembrane serine protease matriptase): biochemical pActivity 6.7
- TRY3: biochemical pActivity 5.3

Compound: SFTI-1
